# Disorder of the optic nerve

Organism: Homo sapiens
Source: Enrichr library DisGeNET
Set type: genes associated with a disease
Resource: https://www.disgenet.org

Genes (37):
- ACO2 (aconitase 2)
- AKR1B1 (aldo-keto reductase family 1 member B)
- APOE (apolipoprotein E)
- DNM1L (dynamin 1L)
- DPYSL5 (dihydropyrimidinase like 5)
- EDN1 (endothelin 1)
- EGFR (epidermal growth factor receptor)
- GSTK1 (glutathione S-transferase kappa 1)
- GSTM1 (glutathione S-transferase mu 1)
- GSTT1 (glutathione S-transferase theta 1)
- HSPA4 (heat shock protein family A (Hsp70) member 4)
- MAPK8 (mitogen-activated protein kinase 8)
- MAS1 (MAS1 proto-oncogene, G protein-coupled receptor)
- MFN2 (mitofusin 2)
- MT-ND1 (mitochondrially encoded NADH dehydrogenase 1)
- MT-ND4 (mitochondrially encoded NADH dehydrogenase 4)
- MT-ND6 (mitochondrially encoded NADH dehydrogenase 6)
- MTR (5-methyltetrahydrofolate-homocysteine methyltransferase)
- MYOC (myocilin)
- NANOS2 (nanos C2HC-type zinc finger 2)
- NDUFA1 (NADH:ubiquinone oxidoreductase subunit A1)
- NDUFA13 (NADH:ubiquinone oxidoreductase subunit A13)
- NOS2 (nitric oxide synthase 2)
- OLA1 (Obg like ATPase 1)
- OPA1 (OPA1 mitochondrial dynamin like GTPase)
- OPA3 (outer mitochondrial membrane lipid metabolism regulator OPA3)
- OPTN (optineurin)
- PAX6 (paired box 6)
- PRPS1 (phosphoribosyl pyrophosphate synthetase 1)
- RAG1 (recombination activating 1)
- REEP1 (receptor accessory protein 1)
- RTN4IP1 (reticulon 4 interacting protein 1)
- SLCO6A1 (solute carrier organic anion transporter family member 6A1)
- SOD2 (superoxide dismutase 2)
- TMEM126A (transmembrane protein 126A)
- TSHR (thyroid stimulating hormone receptor)
- TULP1 (TUB like protein 1)
